# PMC9067149-MOL2-16-1891-s001.xlsx-Overlap U3034-31 T Down-Non-overlapping Genes U3034MG

Organism: Homo sapiens
Source: Enrichr library Rummagene signatures
Set type: gene sets mined from supplementary tables of open-access papers
Resource: https://rummagene.com/

Labelled down (92):
- SEZ6L (seizure related 6 homolog like)
- SLC9A2 (solute carrier family 9 member A2)
- CD34 (CD34 molecule)
- CHST11 (carbohydrate sulfotransferase 11)
- PLCB1 (phospholipase C beta 1)
- KCTD12 (potassium channel tetramerization domain containing 12)
- BCL2 (BCL2 apoptosis regulator)
- YME1L1 (YME1 like 1 ATPase)
- OGDHL (oxoglutarate dehydrogenase L)
- EHD4 (EH domain containing 4)
- PCDH18 (protocadherin 18)
- KCNMB4 (potassium calcium-activated channel subfamily M regulatory beta subunit 4)
- ERICH3 (glutamate rich 3)
- BRINP2 (BMP/retinoic acid inducible neural specific 2)
- ATRNL1 (attractin like 1)
- DOCK10 (dedicator of cytokinesis 10)
- PHLDA1 (pleckstrin homology like domain family A member 1)
- CNR1 (cannabinoid receptor 1)
- EPHA5 (EPH receptor A5)
- PRDM1 (PR/SET domain 1)
- REV3L (REV3 like, DNA directed polymerase zeta catalytic subunit)
- KCNJ6 (potassium inwardly rectifying channel subfamily J member 6)
- PTPRG (protein tyrosine phosphatase receptor type G)
- PLAAT5 (phospholipase A and acyltransferase 5)
- PRKCB (protein kinase C beta)
- GRIN2B (glutamate ionotropic receptor NMDA type subunit 2B)
- RASL11A (RAS like family 11 member A)
- PTPN3 (protein tyrosine phosphatase non-receptor type 3)
- GALNT5 (polypeptide N-acetylgalactosaminyltransferase 5)
- ITGBL1 (integrin subunit beta like 1)
- ADCY8 (adenylate cyclase 8)
- SHROOM2 (shroom family member 2)
- CEND1 (cell cycle exit and neuronal differentiation 1)
- MSI2 (musashi RNA binding protein 2)
- TNFRSF21 (TNF receptor superfamily member 21)
- ST3GAL1 (ST3 beta-galactoside alpha-2,3-sialyltransferase 1)
- TMEM132B (transmembrane protein 132B)
- NOS2 (nitric oxide synthase 2)
- PPARA (peroxisome proliferator activated receptor alpha)
- CBLN4 (cerebellin 4 precursor)
- TRIL (TLR4 interactor with leucine rich repeats)
- OLIG1 (oligodendrocyte transcription factor 1)
- SALL1 (spalt like transcription factor 1)
- CTSC (cathepsin C)
- KCNMB2 (potassium calcium-activated channel subfamily M regulatory beta subunit 2)
- APELA (apelin receptor early endogenous ligand)
- PIK3R1 (phosphoinositide-3-kinase regulatory subunit 1)
- CHRM3 (cholinergic receptor muscarinic 3)
- KCND3 (potassium voltage-gated channel subfamily D member 3)
- SGPP2 (sphingosine-1-phosphate phosphatase 2)
- BOC (BOC cell adhesion associated, oncogene regulated)
- SYNE2 (spectrin repeat containing nuclear envelope protein 2)
- SLC7A14 (solute carrier family 7 member 14)
- MAGI1 (membrane associated guanylate kinase, WW and PDZ domain containing 1)
- HHIP (hedgehog interacting protein)
- KCNIP4 (potassium voltage-gated channel interacting protein 4)
- SLC38A11 (solute carrier family 38 member 11)
- SCN7A (sodium voltage-gated channel alpha subunit 7)
- KLHDC8A (kelch domain containing 8A)
- THRB (thyroid hormone receptor beta)
- SCN3A (sodium voltage-gated channel alpha subunit 3)
- MSTN (myostatin)
- LRRC8B (leucine rich repeat containing 8 VRAC subunit B)
- GLUL (glutamate-ammonia ligase)
- HS6ST1 (heparan sulfate 6-O-sulfotransferase 1)
- PTCH1 (patched 1)
- GCNT1 (glucosaminyl (N-acetyl) transferase 1)
- DMD (dystrophin)
- RIPOR2 (RHO family interacting cell polarization regulator 2)
- DRD2 (dopamine receptor D2)
- BBS2 (Bardet-Biedl syndrome 2)
- EPB41L4B (erythrocyte membrane protein band 4.1 like 4B)
- ALDH3A2 (aldehyde dehydrogenase 3 family member A2)
- LIN7A (lin-7 cell polarity scaffold A)
- MYO16 (myosin XVI)
- TSHZ2 (teashirt zinc finger homeobox 2)
- RFFL (ring finger and FYVE like domain containing E3 ubiquitin protein ligase)
- ROBO2 (roundabout guidance receptor 2)
- DTNA (dystrobrevin alpha)
- CCND2 (cyclin D2)
- AASS (aminoadipate-semialdehyde synthase)
- ADAM22 (ADAM metallopeptidase domain 22)
- OSBP2 (oxysterol binding protein 2)
- KCNE4 (potassium voltage-gated channel subfamily E regulatory subunit 4)
- IGF1 (insulin like growth factor 1)
- SORL1 (sortilin related receptor 1)
- ST8SIA1 (ST8 alpha-N-acetyl-neuraminide alpha-2,8-sialyltransferase 1)
- PI15 (peptidase inhibitor 15)
- SLC9A4 (solute carrier family 9 member A4)
- DHRS3 (dehydrogenase/reductase 3)
- PLPPR5 (phospholipid phosphatase related 5)
- DTX4 (deltex E3 ubiquitin ligase 4)

Study: PMC9067149
